Organism: Homo sapiens
Source: Enrichr library CellMarker 2024
Set type: marker genes of a cell type
Resource: http://bio-bigdata.hrbmu.edu.cn/CellMarker/

Genes (23):
- NANOG (Nanog homeobox)
- EZH2 (enhancer of zeste 2 polycomb repressive complex 2 subunit)
- CD44 (CD44 molecule (IN blood group))
- KRT5 (keratin 5)
- CXCR4 (C-X-C motif chemokine receptor 4)
- ITGA6 (integrin subunit alpha 6)
- CD24 (CD24 molecule)
- TACSTD2 (tumor associated calcium signal transducer 2)
- LEF1 (lymphoid enhancer binding factor 1)
- SOX2 (SRY-box transcription factor 2)
- HGF (hepatocyte growth factor)
- BMI1 (BMI1 proto-oncogene, polycomb ring finger)
- ITGA2 (integrin subunit alpha 2)
- KRT8 (keratin 8)
- KIT (KIT proto-oncogene, receptor tyrosine kinase)
- RIPOR2 (RHO family interacting cell polarization regulator 2)
- ALCAM (activated leukocyte cell adhesion molecule)
- POU5F1 (POU class 5 homeobox 1)
- PSCA (prostate stem cell antigen)
- MELTF (melanotransferrin)
- PROM1 (prominin 1)
- CD40 (CD40 molecule)
- HES1 (hes family bHLH transcription factor 1)

Gene list: Cancer Stem Cell Prostate Human
